GO term: diadenosine tetraphosphate biosynthetic process
Species: Canis lupus familiaris
Database: Gene Ontology annotations
Description: The chemical reactions and pathways resulting in the formation of diadenosine tetraphosphate, a derivative of the nucleoside adenosine with four phosphate groups attached.
Identifier: GO:0015966
Synonyms: diadenosine tetraphosphate anabolism; diadenosine tetraphosphate biosynthesis; diadenosine tetraphosphate formation; diadenosine tetraphosphate synthesis
Parent terms: is a diadenosine polyphosphate biosynthetic process
Aspect: biological process
Evidence codes: IBA biological aspect of ancestor; IEA electronic annotation

Genes annotated directly (2):
- GARS1 (glycyl-tRNA synthetase 1): involved in, IEA
- KARS1 (lysyl-tRNA synthetase 1): involved in, IBA; IEA
